Organism: Homo sapiens
Source: Enrichr library Azimuth 2023
Set type: marker genes of a cell type
Resource: https://azimuth.hubmapconsortium.org/

Genes (9):
NMU, DCN, KLHL14, LRRTM4, GALNTL6, ALCAM, SST, TMCC3, PTPRT

Gene list: Motor Cortex-cluster-SST+ PAWR+ Layer 5-6 GABAergic Neuron
